# vascular smooth muscle cell

Organism: Homo sapiens
Source: Harmonizome dataset TISSUES Text-mining Tissue Protein Expression Evidence Scores
Set type: tissue
Association: protein-tissue associations from automated text-mining of biomedical literature
Measurement: association by text-mining

Vascular smooth muscle refers to the particular type of smooth muscle found within, and composing the majority of the wall of blood vessels. (BRENDA Tissue and Enzyme Source Ontology, BTO_0004578)

Genes (841):
PDGFB, EDN1, TAGLN, AKT1, NOX1, FGF2, TGFB1, NOTCH3, MYH11, MYOCD, MMP2, NOTCH4, MAPK3, JUN, IL1B, PCNA, APOE, NPR1, GUCY2C, DECR1, EDNRA, NOS3, FN1, ELN, NPPA,
SPP1, PDGFA, IGF1, SRC, FOS, SRF, CCND1, MMP9, CCL2, NOX4, INS, PDGFRB, PPARG, AGTR1, HMOX1, TNF, ADM, ACE, HBEGF, KNG1, CDK2, PSMC6, SMTN, CYBA, RAC1,
RAC3, NPPC, SERPINE1, CALD1, NOS2, CDKN1A, DNAH8, PTGS2, FGF1, CDK4, THBS1, VCAM1, SOD2, LDLR, F2R, MGP, GAS6, EGR1, REN, F3, EGFR, PRKG1, NR3C2, MAPK14, MEOX2,
CDKN1B, ADCY2, MYLK, JAK2, AVP, LOX, CASP3, TP53, AAAS, TRPC1, CAT, PLG, IL6, KLF5, NFKBIA, RUNX2, MBTPS1, TRPC6, STAT3, CALM3, CALM2, CALM1, NPR3, AOC2, IGF1R,
VEGFA, CSN3, PXN, UTS2, SEBOX, MAPK8, PTPN11, GLB1, ESR1, BGN, CREG1, OLR1, TNFRSF11B, CSRP2, PPARA, MTOR, CAV1, VCL, PLCG1, ICAM1, TIMP2, CNN1, ALPL, SMAD2, PPP1R12A,
CCN2, IRS1, BMP2, ALPG, ALPP, HMGCR, KCNJ8, CRIP2, AXL, CLCN3, PDE5A, MMP1, PLAU, AHSG, TIMP1, PTGIR, BAX, CREB1, PLAT, RPS6KB1, MSX2, PLA2G1B, VCAN, KLF4, ZHX2,
SMAD3, AKR1B1, STIM1, ACTA2, KCNMA1, AOC3, GJA1, MIR145, PTHLH, AGT, ORAI1, RGS2, SCARB1, PTH, VASP, ATP6AP2, NFAT5, ATP2B1, EDN3, CD36, MFN2, ROCK1, TRPM7, NOTCH1, MGAM,
CD47, SMPD2, ANXA5, PTK2B, IL1A, SCARB2, ADAMTS7, STAT1, INSR, AGER, CTH, TFPI, PTPN3, S1PR2, HABP2, MPRIP, MMP14, RGS5, JAG1, ORAI3, TLR4, DNTT, GATA6, B3GALT4, TBXA2R,
TNC, AIF1, TGFBR1, EDNRB, PLCL1, PPP1R14A, BGLAP, TRPC4, DCN, FGFR1, ESR2, KCNN4, GIT1, SLC8A1, PDE4A, KL, PTGIS, AGTRAP, CALCA, PLA2G4A, FLT1, PPIA, HEY2, CRP, KCNA5,
RYR1, TMEM38A, VWF, BDKRB1, NPY, GRB2, PDGFRA, NOX5, PDE3A, APLNR, ROCK1P1, TIMP3, PGF, ROCK2, DNM2, DUOX2, MAP2K1, DUOX1, KCNQ5, ACTB, HRAS, ACTG1, GNAQ, RBPJ, ILK,
P2RY2, CTTN, ACE2, CD44, CMA1, HIF1A, HBA2, ORAI2, TRPC3, PRDM6, HBA1, SIRPA, MYLK3, SORL1, IGFBP4, EIF2AK3, DUSP1, TPM1, PTEN, PTK2, BMPR2, BEST3, MAPK1, UTS2R, CDC42,
RAMP1, FASLG, SLC20A2, IL19, MAPK7, DCBLD2, ADRA1B, VASN, TGFBR2, IBSP, SP1, NR4A3, ANG, PAK1, BCL2L1, GLMN, SDC2, CAMK2G, RAC2, ELANE, MYEF2, ALB, FBN1, TOR2A, MAP2K3,
MMP3, HAS2, ETS1, TRPC5, CXCL8, KAT5, SLC25A16, PTPN12, CASR, EIF4EBP1, CD68, MMP7, RAMP2, MYH10, CALCRL, GJA4, ARB2A, CYP2J2, SKP2, TRPM4, SERPIND1, RGS3, ELAVL1, FGF23, HEY1,
CXCL16, RBMS1, ARHGAP35, ABCA1, PURB, GSTA4, MYH9, NFKBIB, LEP, KDR, RETN, NAB2, NFE2L2, PKN1, THBD, SIRT1, COL1A2, DES, NPTXR, NAMPT, HSPA4, CIB1, GSTA1, PTGS1, GRK2,
PTPN1, SLC12A6, MRTFB, PTH1R, CKLF, S1PR3, ITPR1, APOB, GSTA3, CEBPD, SPARC, GSTA2, ANGPT1, NPPB, SP7, CDH13, PDCD4, FURIN, CDH2, RB1, CDKN2A, SOD3, CX3CL1, CARD17P, GCH1,
MYBL2, PTGES, ECE1, MYL12A, IGFBP5, PTPRD, SPEG, PDE3B, CCN1, YME1L1, SERPINB1, NOXA1, GJC1, PTGDS, CDK6, ID3, VDR, S1PR1, EDA, TYRO3, GPER1, MME, PDE1C, NR3C1, TYK2,
LPA, PLN, PDE4D, NFATC1, F2RL1, CSRP1, IKBKB, ARHGDIA, CYP11B2, NGF, RYR3, KCNA2, ARHGEF12, CDK1, ITPR3, FBLN5, SERPINA12, MIR21, SMAD7, MCM6, RAMP3, SREBF2, IRAG1, SCPEP1, HAS3,
BCL2, AEBP1, HYLS1, GSK3B, KLF10, NT5E, GPX4, ZNF699, PTPA, BIRC5, AGTR2, KCNMB1, PDGFC, PLD2, KCNJ11, S100A4, TGM2, PDE1A, CTSS, BTC, CCR2, GNA15, GJA5, OGT, GPX1,
GPX5, SDC4, MYB, GNA11, ARRB2, SYK, SERPINC1, RHOB, SLC9A1, PROS1, KCNG3, DDIT3, SELE, FOSL1, PRKD1, TNS1, ACKR5, CACNA1G, TSC2, GPR180, MRTFA, ATP2A2, F8, BMP4, TF,
DDR2, CTNNBIP1, LPL, NRP1, CCL5, PARP1, TNFSF10, AKT2, HAS1, AK6, NPR2, EIF4E, MMP12, SPON1, GPBP1, CASP9, COL3A1, UCN, NDST1, MECOM, FYN, RGS16, ADRA1D, P2RX1, PLCL2,
GPR25, SERPINE2, LIPA, HDAC5, EXTL2, HDAC9, TSPO, GRAP2, CDKN1C, KLK1, LMNA, TPR, PPARD, HEYL, ITGA2, SSH1, PKD1, MARCKS, SCAP, RRAD, MBP, ENPP1, BMP7, ARAP1, S1PR4,
ADAM17, CACNA1H, PLCH1, STK11, SMAD4, IGFBP2, S100B, ITLN1, F10, GAPDH, MYC, CSK, H3-7, NFATC3, HSP90AA1, CYP1B1, H3-3A, H3-3B, RIPK4, IRF1, FGFR2, ADGRL4, RNASEH2A, RPS6, CDH5,
PDGFD, SGCD, HADHA, PGM5, ODC1, FOXO4, CTSD, CD40LG, ABCC8, TNFRSF12A, RAPGEF3, ITGB1, SLC29A2, PLA2G10, HDAC4, P4HB, TRPV4, ITGAV, KCNJ2, ADAM10, CXCL10, HSPD1, MIF, CBS, CAMK2D,
FKBP1A, CYP20A1, TXN, LEPR, CTF1, ADCY6, TRPM6, KCNJ12, DDIAS, SKI, IGFBP7, RASA1, TBXAS1, MAP2K6, GPR135, RGS4, ATF1, P2RY6, DROSHA, HDGF, TIE1, ATR, SUCLG2, ANXA7, S100A13,
SAR1A, MFGE8, ANO2, NQO1, OSM, NBN, ADA, GPR85, TRPM3, PLA2G2A, PRR11, TRIM39-RPP21, ANXA6, ANGPT2, PAPPA, NF1, EPHX2, RAP2B, TCF4, RAB1B, WTAP, ARF3, ANO1, PI3, RPS6KA1,
TLR2, MNX1, YWHAG, COMP, S100A11, SSH3, GFAP, INPPL1, THBS2, CCN4, VAV2, TIMP4, HTRA1, EREG, MEF2A, REXO4, FHL5, RCAN1, S100A12, CHI3L1, SOAT1, HSD11B1, NCEH1, CTSA, CNOT2,
NHERF1, UBE2V2, ABCG1, IL18, ARHGEF1, CX3CR1, GPR171, LRP6, MIR221, SLC22A8, SLC22A3, PNPLA2, MET, FLNA, ID2, APOA1, NOXO1, CASP8, SLC24A4, MSN, GZMM, ITGB3, DGKA, SESTD1, CLU,
DLL4, FBXO9, SLC20A1, CCNDBP1, ATP2B4, LSM1, CCNB1, ARHGEF25, FOXP2, PYY, CD34, PFN1, USF1, CDC25A, CRK, F7, NAA30, MMP13, SLC35G5, RDX, COMT, DDR1, SOCS3, HSD11B2, SPRY1,
NEXN, GADD45A, SLC2A1, IGLJ3, HADHB, ATIC, SERPINA13P, KRT8, EGLN2, RCC1, ATG4B, TAP1, CD40, MYH1, PKD2, USF2, BSG, AZU1, TNFRSF1A, RYR2, GNAI3, RGCC, HOXC11, NES, E2F3,
IGF2, KCNN1, AR, APP, TFPI2, HAPLN3, FAM3A, JUNB, HPSE, BMPR1A, SLC29A1, S1PR5, COL21A1, MMP25, CSF1R, PCLAF, E2F1, EFNB2, RFC2, SREBF1, MMP16, S100A6, CLCA4, MARCHF2, RALA,
OAZ1, KCNAB1, MAPK9, CSRP3, TBX18, ROBO1, PTS, APOC1, ALOX5, SPRR3, MCM7, ATF4, NR1H4, PLA2G2D, PCSK5, TAS2R30, HMOX2, ANXA11, KCNK6, YY1, PSMD6, IQGAP1, LMOD1, RBM20, CAMK2B,
CREBBP, ZNF266, FAM20B, PPIG, MSX1, FGFR4, PKD1P6, RTKN, CHKA, IRS2, LPP, AHR, ACVR1B, POPDC1, TGFB2, ALK, RHOBTB1, COL1A1, FHL1, FNDC1, YBX1, CLCA2, LARP6, TIMM44, SAA4,
PSMC2, AHNAK, GPR68, MFAP2, BRINP3, BTG1, COL19A1, NUDT6, NTPCR, PCNP, CDKN2B, RPS12, FMN1, CNOT7, OIT3, ZRANB2, BRAP, DGKE, CAMK2A, HYOU1, DGKQ, CYP26B1, LPXN, UTRN, FHOD1,
BANP, SMOC2, TRAF3, CASS4, NDRG4, CDC14A, NPB, MFAP5, SLC24A3, CARD8, PRAC1, COL9A3, GSS, MEOX1, COL9A2, FGF13
